PHKA2-AS1 (Homo sapiens): relations recorded in curated interaction databases

PHKA2-AS1 interacts with MOV10 (BioGRID) [PMID 22658674].